Organism: Rattus norvegicus
Source: Gene Ontology annotations
Aspect: cellular component
Evidence codes: IDA direct assay; IEA electronic annotation; ISO sequence orthology

Genes annotated directly (7):
- Slc4a10 (solute carrier family 4 member 10): located in, IEA; ISO
- Ykt6 (YKT6 vesicular SNARE protein): located in, IDA PMID:12589064
- Slc17a8 (solute carrier family 17 member 8): located in, IDA PMID:15163690
- Map2 (microtubule-associated protein 2): located in, IDA (part of hippocampal pyramidal neuron) PMID:3517689
- Map1b (microtubule-associated protein 1B): located in, IDA (part of cortical layer IV; part of cortical layer V; part of cortical layer VI) PMID:10640627
- Mapk8 (mitogen-activated protein kinase 8): located in, ISO
- Enpp1 (ectonucleotide pyrophosphatase/phosphodiesterase 1): located in, IDA PMID:17046728

Further genes annotated to more specific terms (1):
Nefh

GO term: basal dendrite
A dendrite that emerges near the basal pole of a neuron. In bipolar neurons, basal dendrites are either on the same side of the soma as the axon, or project toward the axon.
Identifier: GO:0097441
Synonyms: basilar dendrite
Parent terms: is a dendrite
Child terms with annotated genes: basal proximal dendrite (1)
